# phosphatidylinositol-4-phosphate phosphatase activity

Organism: Schizosaccharomyces pombe
Source: Gene Ontology annotations
Aspect: molecular function
Evidence codes: IBA biological aspect of ancestor

Catalysis of the reaction: a 1,2-diacyl-sn-glycero-3-phospho-(1D-myo-inositol 4-phosphate) + H2O = a 1,2-diacyl-sn-glycero-3-phospho-(1D-myo-inositol) + phosphate.

Genes annotated directly (2):
- sac11 (inositol polyphosphate phosphatase): enables, IBA
- sac12 (inositol polyphosphate phosphatase): enables, IBA

Identifier: GO:0043812
Synonyms: phosphatidylinositol 4-phosphate phosphatase activity
Parent terms: is a phosphatidylinositol phosphate 4-phosphatase activity; is a phosphatidylinositol monophosphate phosphatase activity
